Gene list: Prehypertrophic Chondrocyte Articular Cartilage Human
Species: Homo sapiens
Database: Enrichr library CellMarker 2024
Set type: marker genes of a cell type
Resource: http://bio-bigdata.hrbmu.edu.cn/CellMarker/

Genes (34):
PPIC, PTGES, OSTC, GOLGA7B, TNFAIP6, AOC2, GALNT16, AMTN, STEAP1, THBS3, SRPX2, GALNT14, SEMA3C, TNC, S100A4, AKR1C2, CRLF1, CEL, SOX11, CRIP1, CRTAC1, CAPS, COL3A1, COL15A1, DPT,
COL5A1, F5, ASPN, TGFBI, MXRA5, TPPP3, NT5E, SLC7A2, ADAMTS5
